Organism: Mus musculus
Source: Enrichr library JASPAR PWM Mouse 2025
Set type: genes with a predicted binding motif of a transcription factor near the promoter
Resource: https://jaspar.elixir.no/

Genes (2499):
Fnbp4, Fcmr, Or52k2, Bag4, Cpa4, Fgfr4, Thsd4, Ccr1, Slc48a1, Fbln5, Nfib, Cracr2a, Cmc4, Prkcsh, Potefam1, Srms, Or4k15, Atg4a, Fam199x, Maff, Cnih4, Eif1, Mmp12, Fam240b, Nedd8,
Itk, Nr0b2, Dnajc12, Nampt, Cep162, Kmo, Zc3h10, C4a, Emg1, Elapor2, Ube2d1, Ndnf, Rc3h1, Kcnmb3, Kera, Slc25a31, Atp6ap1, Cks2, Tirap, Or8a1, Zmynd15, Tom1l2, Tbc1d20, Stag3, Ripk4,
Lzts1, Zfand1, OR8K5, Cdc25c, Cdc6, Erbb4, Myc, Fibin, Lrrc3c, Aldh1a1, Ccar1, Hint1, Ddx18, Ssbp1, Rsph4a, Wdr24, Cpne4, Or9k2, Zcchc12, Lman1, Otud6a, Nanos1, Zdhhc14, Hif1an, Anpep,
Slf2, Mlxipl, Mcl1, Sh3rf2, Cd300c, Cdca4, Ndufs5, Zscan2, Nol8, Exo1, Glrx, Crygb, Epha7, Rnaseh1, Nras, Slc5a9, Pgbd1, Palm, Col9a2, LCE7A, Leprot, Nlrp1a, Scube2, Tubb3, H2BW1,
Hlf, Dync2i1, Sft2d2, Ahctf1, Anxa10, Cep57l1, Spns3, Gipr, Degs1, Nsdhl, Rpl15, Or2v2, Fam170b, Ap2s1, Or8u3, OR8G5, Fgfr2, Pls3, Ptch2, BUB1B-PAK6, Col4a2, Mtcl3, Tbx19, Stam2, Fzd6,
Gnptg, Mmab, Alox5ap, Rps16, C1qtnf6, Lmod2, Gbp5, Or10g6, Smpdl3a, Ttll1, Btg4, Cfb, Snapc4, Spata16, NUTM2F, Cabyr, Calcrl, Adgrg7, OR5K2, Erlin2, Ntrk3, Siglece, Tug1, Znhit6, Kpna1,
Acad10, Uprt, Pdss1, Tac4, Akap11, Med27, Pmm2, Sdc4, OR4X2, Sell, Grid2, Gnb1l, Tpp2, Lsm14a, Ttpal, Gpr34, Eif4e1b, Tnfrsf21, Dnmt3b, Crb1, Vcam1, Ocrl, Spmip8, Bcl2l14, Ilf2,
Olig3, Tcim, Rab38, Heca, Spta1, Slc38a3, Ankrd35, Slc12a8, Sowahd, Tchh, Klf12, Gcc1, Pmfbp1, Or5al1, Dsg4, Nom1, OR4C6, Alyref, Or5d14, 4833439L19Rik, Slc10a2, Cst3, Fam124b, Slc7a13, Cdk19,
Osgepl1, Clmp, Dipk1c, OR4C16, Rhno1, ERVFRD-1, Or2a14, Etv3, Matk, Cs, Ppp2cb, Rbm7, Cd226, OR5T3, Nell1, Prrx1, Gprc5c, TNFRSF10D, Asz1, Cxxc1, Emb, Vpreb3, Rpl35, Pygl, Tnip1,
Tph1, Lsm1, Ccr2, Or6f1, Klhl35, Irf9, Akr1d1, Abcb5, Vps11, Or6k2, Rnf11, Zfp219, Ctse, Eif1ax, Gsdma, Cnot2, Mpl, Spata18, Nox1, Papss2, Wdr59, Dsg3, Slc29a3, Dynlrb1, Cpvl,
Dlx3, CT45A10, Bcorl1, TMSB4Y, Tceal1, Slc38a1, Hsd3b1, Rbp1, Crhr1, Slc25a38, Or4e1, Tmem184c, Phf11, HLA-DRB5, Col28a1, Lmnb1, Apobec4, Celf2, Nup62cl, Gzmb, TCP11X1, Or51i2, Sycp2, Or9q1, Cct2,
CYP3A5, Tm7sf2, Ptprc, C3ar1, Lysmd3, Rab10, Slc6a4, Or2h1, Evi5l, H2bc13, CLDN34, Otog, Or6y1, Ly6l, Btnl9, Atg13, Rep15, Med21, Actl6b, Mrpl57, Gml, Kbtbd12, Mrgpre, Kng1, Ccdc192,
Or4s2, Or9q2, Mrln, Zfp879, Ttc3, Mageb2, Stox1, Cyth2, Cxadr, Nlrp14, Chrm4, Trpc7, Bbs2, Teddm1a, Fpr1, Rgs22, Slc22a13, Gata4, Myadm, Txnip, Esr1, Rdh16, CYP4F2, Spink13, Zfyve1,
Rps15, Tjap1, Dhx32, Uchl3, Tmem242, Plcxd3, Ca13, Clasp1, Hkdc1, CYP4F12, Xaf1, Igfn1, Or10g9, Cenpl, Litafd, Serpinb6a, Npm2, Armc3, Slc52a3, Ocstamp, Mgst1, Frmd4a, Kcnj14, Rtl8c, ZNF780A,
Fbxw20, Mov10l1, Kifc1, Hoxc10, Kcnv1, Limd1, Dhx38, Timmdc1, Mtm1, POTEF, Actr8, Ostn, Trappc2, Slc3a1, Aldh3a1, Dhtkd1, Or52j3, Polk, Gnat3, Thoc2, Pdpn, Ncan, Mrpl41, Zfp354c, Ccn2,
Optc, Tns3, Casd1, SERPINB1, Slc25a34, Lrrc46, Cdca7, Myh10, Sap30bp, REG1B, Ebag9, Thap2, Tpte, Lrp10, Nlrp12, Smox, Cenpq, Mettl27, Gng12, Or5m9, Lekr1, Snx19, Cldn20, Usp44, Bcl7b,
Zfpm1, Abcb7, Polr1f, OR51V1, Myh14, Phlpp1, Glyr1, Mrps18a, Psma7, Cntrob, Tcn2, Crocc2, Tslp, SERPINA1, Foxm1, Fbxo3, Plppr3, Ovch2, Agxt2, Tcap, Eapp, Ivd, Pigr, Cfi, Cox11,
Znf83, Polg2, Gcnt3, Ctxnd2, Mtmr6, KIR2DL4, Akap4, Magea10, Mthfsd, Tmem145, Armcx1, Aadacl3, Zfp36, Lyst, Rabep2, Ggt6, Eipr1, Or4c15, Hdgf, Dtna, Ankrd13b, Nhej1, Klhl9, Srsf5, Thrap3,
Kcnh8, Cxcl17, Cdk7, Serpinb2, Arrb1, Aldh4a1, Zc3h3, Gnpda1, Lrit3, OR8H3, Ttk, Col5a2, Gfy, Eya3, Or2at4, Kif18b, Nudt21, Agr2, Dtwd2, Zfp661, Slc43a2, OR13F1, Commd3, LGALS14, Tekt1,
Slc22a16, Pdia4, Trim5, Ccdc90b, Kctd1, Or6b3, Oxnad1, Sprr3, Ush2a, St7l, Chrm2, Cnnm4, Rhobtb3, Pcdhb7, Spata31h1, Ccdc88c, Tmco1, Kif24, Swt1, Ogn, Stmn2, Trip11, Tubb4a, Pxdn, Ms4a5,
Hikeshi, Igfbp5, Ccm2l, Rasl11a, Ttll9, Papolb, Sec14l2, Cacna1e, OR12D3, Rbm12b1, Slc28a2, Tktl1, Pym1, Spsb3, Kdm1a, VN1R5, Prr33, Smim11, CLEC4C, ZNF397, Dync2li1, Apbb1ip, Ube2g1, H4C15, Glb1,
Senp6, Tnfsf9, Fbn2, Pcyt1a, Cetn2, Sacs, Atoh7, PGAM4, Zfp652, Or4d11, Clk4, Fam3b, MUC3B, Spred2, Wdr70, Galnt11, Sstr1, Or4d2, Rtp4, Tmem123, Appbp2, Or51b4, Lrriq4, MORC2, Fbf1,
Tmem126a, Yes1, Dmap1, Or6c70, Atp6v0b, Trnt1, Cryba4, Cd1d1, ZNF233, Tecta, Etfb, Zfp800, Or2d3, Actc1, Krtap3-3, Dhx15, Dennd4c, Atp5pd, Acp4, Iws1, Plpp7, Isca1, Fmo5, Wnt8a, Sipa1l1,
Or10q1, Cdk2ap1, SGO2, Rbm4, Fbxw9, Tmem169, Pipox, Wdr64, Zfp148, Minar2, Oas1b, Acp6, Xrcc6, Fam131c, Hspa5, Sh3pxd2b, Rad51, Lrrc58, Iqck, Or8k3, Or4c12, TNFAIP8L2-SCNM1, Bpifb1, Ugt3a2, RBMY1D,
Zic3, Gsx1, Tcea3, Fundc2, Spata4, Cln8, Sh2d4b, Senp2, Prrc2a, Uri1, Creg1, Antxrl, Shb, Slc10a6, Cald1, Ndrg4, ZNF519, Tmc8, Sema6a, Acod1, Fn3krp, Acer3, Itih3, Pigm, Or10a3,
Pzp2, Mmp27, Phc1, Rimbp2, Nanos2, Smim44, Kcns3, Rinl, Il1rapl2, Oprm1, Rbm15, Bsph1, Rhpn1, Selenok, Mtmr1, HLA-DMB, Dsel, Tlr6, Mbd4, Trpm4, Gusb, Sox5, Ube2v2, Tacc1, Syt16,
Zfp128, ALPP, Cmtm3, Fkbp15, KRTAP5-11, Zbtb22, SPIN2B, Itpr3, Agl, Fbxo47, Abcg2, OR4F29, Nfatc4, Fstl1, Snx33, Mpp4, Frat1, Or52d1, Fa2h, Sez6l2, Asb2, Ost4, Ncstn, Dusp6, Eif2b3,
Septin6, Bnip3, Pecam1, Osbpl8, Lcn6, Prr14l, Shh, Ndufa3, Tspan33, Adipor1, Rrp1b, Atxn3, C1qtnf1, Ppp3r2, ST20-MTHFS, TGIF2LY, Eefsec, ZNF449, Hnrnpf, Ttc1, Opcml, Cadps2, Pbdc1, Med15, Slitrk6,
SLC35E2B, Or51l1, Epyc, Or10ad1, CIST1, Zfp202, H2bc4, Pdzd2, Map4k2, Pcdha12, SIAH1, Sdc1, Cdk20, Cd160, Gmpr2, Gpm6a, Msantd5, Slit3, Flii, Tlr4, Eno1, Ifna7, Snupn, INS, Mettl16,
Tmem19, Unc93a, Ogfr, Cldn10, Lrif1, Stk24, ZNF747, TAS2R10, Zik1, Emid1, Ppp1r14c, Paqr3, Zc2hc1a, ZNF475, Clstn1, Selenoo, Pigh, Casp3, Rbmx2, Rab43, Rrs1, Srrm2, Ppp2r3c, Rag2, Gfpt1,
Serpina7, Vstm2b, PRR23B, Spast, Cfap44, Dhrs2, Tnp1, Rbms2, Terf2, SLCO1A2, Sox6, Spata46, Il18, Gmpr, Aqp5, Abtb3, Erich2, Cltrn, Hspe1, Itgb8, Mrs2, Tmem45a, Zbtb16, Armh2, Proser3,
Gzmm, Phyh, Nusap1, ZNF420, ZNF845, Pdlim3, Nlrp9b, Scamp2, Prkcg, Mmgt1, Jakmip3, Srpra, Sarm1, Coq4, Styx, Serpinb5, Or5d18, Chia1, Rsbn1l, Serpinb12, Ndel1, Fgf13, Kif5a, Or1s2, OR2T7,
Myh8, Cbx7, Tmprss7, Serpina1f, Rspo3, Dysf, Naif1, Mgmt, Kbtbd4, Pdhx, Cln5, Onecut1, Rps6ka5, Cpne2, Dok5, C8a, Dido1, Tgds, Odf2l, Fkbp7, Dnase1l3, Wee1, Galp, Dcaf17, Il18bp,
Ercc6, Or4c11, Spata17, Ccl11, Timcc, Tlr3, Arl6ip5, Msantd4, Cttnbp2, Mcm4, Pcsk2, Pigk, Dact1, Cylc1, Bhmt, Espl1, Usp32, C1rl, Gng11, Pcdhga1, Deup1, OR13C8, Morn4, Rab29, OR5T2,
Tm4sf19, Trat1, Pla2g15, Usp39, Sh2d1a, Slx9, Atp2b4, Rasl12, Mlh3, Tal2, DYNLT1, Ogt, Tas1r3, Porcn, Milr1, Klf8, Rab23, Fyco1, Cryl1, Mgll, Ccdc188, Tsga13, Lpar4, Polr1b, Llgl1,
Slc4a2, FAM9B, Scn9a, Drc11l, Mob1a, Cdh12, Elof1, C1ra, KRTAP4-12, Wwtr1, Eif2ak1, Akap9, Lgsn, Asb13, Zfp692, Or51b6, Kiss1r, Mettl8, ZNF25, Sat2, Peli1, Pacrgl, Kcnab1, Gmnn, Rigi,
Spmip11, Mrps35, Serpina5, Spop, Or56a4, Olfml2b, Cbx8, Ets1, Foxi3, Nopchap1, Selenop, Rdh11, Ccdc136, Mad2l1bp, Psma1, OR2A1, Opn1sw, Dnajb13, Klrc1, Stimate, Primpol, Pnoc, Ubtfl1, Epc1, ZNF292,
Ddb1, Trim43b, Or51f1, Cntrl, Nkx2-5, Zfyve21, Usp24, ZNF358, Mphosph9, Glrb, Gpx2, Pcdhb5, Ankdd1b, Gpr119, Fhl2, Ranbp10, Cngb3, Iqcm, Gprasp1, Shmt1, SERPINB3, Cgrrf1, TRIM6-TRIM34, OR7A17, Pot1a,
Osr2, Tff1, Ccpg1, G6pc3, Havcr1, Lsm3, Irak1bp1, Hepacam2, Ucma, Ptov1, Tm7sf3, Glipr2, Krtap8-1, Gdpd4, Map3k13, KHDC1L, Sirt1, Or5as1, Tmem63a, ZNF558, Ccdc42, Glyat, Ifnl2, Pqbp1, RNASET2,
Pcdhb15, CLEC18C, Decr2, Cfap206, Stpg1, Pnpla1, Retn, Pcdhb4, Fignl2, Tmem186, Ldhc, Nsd3, Or5c1, Cox20, Wdfy2, Fam177a, Dnajc22, Gprin2, Tab1, Tdp2, Ercc5, Or5i1, Gadl1, Lrrc25, Tbc1d21,
Recql, Prkcd, Slc6a20b, Ssr3, Scyl3, Phyhd1, OR2T5, Prdx5, Hyal3, Acsbg2, Alx1, Fabp9, Gtpbp3, Zbp1, Casc3, Stxbp4, Evi5, Plpbp, Zfp2, Garin1a, Cp, Abca6, Gpr31, LOC112694756, Bcl2a1a,
Nucb2, Med12, Efcc1, Syngr1, S100a13, Mzb1, OR2A4, Sf3b5, Marcks, Pcdha9, Spata31g1, Gpatch11, Ubox5, Tmem80, Rimoc1, Psma4, Faim, SLFN12L, Megf10, Nt5dc2, Bcl11b, Trub1, Mzt1, Spats2, DEFB107A,
ZNF121, Zfp428, ZNF778, Ncln, Rbp7, Ern1, Zbtb6, Klk9, Prss2, Rnf122, Srsf4, Litaf, Catsper2, Tubgcp5, Ciroz, Pyroxd1, Btn1a1, Sh3bp2, Gal3st3, Ube3b, Rptn, Impa2, Dusp21, Tmbim4, Piwil4,
Gabrg2, Zfp14, Mapre3, Pde7b, Aipl1, Ugt2a2, FAM156A, Ttc32, Pnma8b, Alg13, Ttc23, Tkt, Ufd1, Vit, Slc37a4, Sbno2, Tecrl, Abcg1, Tex13b, Dmtf1, Tfpi2, Col1a2, Prpsap2, Ang, Caprin1,
Ppy, Mrpl38, Cmbl, Lgals12, Mall, Tnpo2, Mbip, Pate4, Drc12, Fam228a, Or5b3, Trim63, Fmo4, Tnfrsf11b, Ezr, Pus7, Epgn, Phgdh, Rnpep, Slc37a1, Tcea1, ZNF77, Obi1, Cideb, Ptpn3,
Dppa4, Rngtt, Mtmr9, Ndrg3, Or4b1, Hsd17b12, Ldlr, Asphd2, Ist1, Mical3, Pnisr, Mgam2-ps, Fgf14, Cryba2, Plekhg1, Crabp1, Myl6b, Rnf39, Ptrh2, Aspm, Nsmce1, Sbsn, Dync2i2, Atp5mj, Ap1g2,
Fzr1, Itih5, Flywch1, ZNF561, Capza1, Sf3b2, Hid1, Ppp4r1, Tenm1, Leap2, Nrp2, Ankrd6, Sdhb, Mei4, Angel1, Galnt9, Zkscan4, Rsu1, Kmt5b, Catsperz, Atad3a, Jcad, Jhy, Snrpn, Meox1,
Sf3a3, Zbtb43, Ccl8, Tub, Lancl2, Orm2, Rnaseh2a, Wdr18, Rnf7, Ptcd1, Hmgn5, Cmpk2, Apmap, Il4, Cimip7, Anxa2, Uqcc5, Rcor2, Scamp5, Txnl4b, Nsg2, Mmachc, Tdrd7, Ift20, Vstm4,
CYP21A2, Zbtb7a, Hadh, Klhl5, Cstf3, Cand1, Elk4, Saa4, Or8d1, Wdr36, Chrng, Acot1, Zfp775, SLC22A9, Adgrg6, Slc35a5, Cops3, Ndufab1, Ambra1, Clec4a2, Sphkap, Aen, Mfsd2b, Fam186a, Eif4a3,
Kdm4c, Or5k3, Ndufaf4, Rptor, Map2k7, Mpz, Gp6, CTAG1B, Kat6b, Traf3ip2, Pnpla5, Zp3, Inhca, Pcnt, Cage1, Tmsb10, Nup35, MSANTD3-TMEFF1, Cttn, Armcx5, Kctd2, Lnx1, Il1rl2, Spink5, Or10j5,
Spns1, Arid5b, Polrmt, Pcdhgc3, Ndufs2, Agxt, OR2AK2, Rab1a, Rbm8a, Adamts4, Dnase2b, Aga, Ndufb10, Gabrr2, Sec11a, Meiob, Tmem177, Ccdc93, Pkn3, Cnep1r1, Ampd1, Hao1, Pabpc6, Isl2, OR51T1,
Plp2, Or52l1, Adamts18, Cxcr5, Ikbkb, Zfp46, Hdac9, Fibp, Ttf2, Fbxl8, Dynlt2b, Ifit1bl2, Pcdhb16, Glra2, Trex2, Lrrc66, Ankrd37, Pcdhb9, Ackr3, Pdcd1, Dppa3, KRTAP10-11, Golga3, Parp1, Chrnb3,
Rad51b, Adgrl4, Clspn, Ndufb7, Mtpap, Agmat, ADH1B, Aadacl4, Ugt1a6a, Cd53, Iba57, Dnah3, Adam2, Pcgf3, Smim31, Taar9, P2rx7, Mtrfr, Dlx1, Mpp7, Mrpl13, Zfp691, Gp2, OR5L1, St6galnac2,
Casp6, Eaf1, Hoxc6, OR5AC2, S100a5, Rin2, Cops2, Or8b3, Bola1, Pax4, OR7E24, Slc30a3, Mrpl10, Ubl4b, Zfp426, Mgam, Hsf2, Spmap1, Dpep2, Ccdc120, Dnajc5, Hspb6, Akr1b10, Trmu, OR7G1,
Phb1, Pcdhga5, Pbld1, Or1n1, Lrrc61, Sh2d6, Stag2, Kdm5a, Ctcfl, Hrob, Hoxd11, Vash1, Ugt2a1, Zfp212, Pbx2, LY6S, Cog2, Dnajc14, Tgm4, Prpf18, Araf, Znhit3, Ccnt2, Ift56, Tmem232,
Daam2, Tmem139, Clec7a, Rgs3, Dgkb, Thsd8, Plekhb1, OR4A16, Ulk4, Acta2, Ager, Slc11a1, Higd2a, Chordc1, Armcx4, KRTAP13-3, Dspp, Chmp1b, Slc61a1, Rbbp7, Ugt1a1, Cdhr3, Nhsl2, Ltk, Gja10,
Arf5, Gucy2f, Slc25a15, Lipt1, Sema4g, Smco1, Crisp2, Enox1, Elmod3, Ccdc77, Steap3, Hsd17b10, Slc44a2, Gatad1, A2m, OR7D4, Cdh18, Mat2a, Rdh13, Sod2, Ccl27a, Vars2, Rhbdd2, Ppp6r2, Fam13c,
Top1, Scpep1, Homez, OR14A2, Raet1e, Soat2, Nelfa, Pcdhga10, Wbp1, Alad, Riok1, Spry4, Ebf2, Or5d3, Igfbp1, Ankrd44, Hnrnpc, OR14C36, Tnfsf8, Cep135, Pafah1b2, Mogat1, OR5K4, CST9L, Gtf2f1,
Tulp2, Drc3, Slc5a12, C1qtnf5, Il21r, Nop16, Ocm, Pi4k2a, Sycp3, NT5C1B-RDH14, Retsat, Fam168b, Slc7a11, Kcnk7, Fosl2, Plscr1, Fbxl5, Eif4e3, Nudt16, St8sia4, Kbtbd8, Ldhb, Pdzk1, Sipa1l2, Mlc1,
Pnkd, Notch1, Id4, Spsb2, Qtrt2, Pkd1l3, Mageb18, C1qtnf2, Ctc1, Lpin2, Ergic1, Dhrs7b, Myo1e, Rbis, Cntln, Itih1, Cntnap4, Pkn1, Tjp2, Tmem217b, Acot13, Haus3, LOC107987479, Slc39a3, GTF2IRD2B,
Qrfpr, Il1rap, Klhl31, Ppdpf, Abcf3, Nkx2-3, Zfp239, Cd96, Rrm1, Pabir2, Ptrh1, Caln1, Thoc5, Pate3, Or10g3, Or4l1, Mpeg1, Klhl13, Usp7, Creb1, Pef1, Krt9, KRTAP4-5, Pmpcb, Nmnat2,
ZNF174, Klhl24, Themis2, Iscu, Pak1ip1, Letm2, Tmem72, Eml2, Or52n5, H2al3, SERF1A, Pno1, Tox3, Exoc2, Spata21, Pank2, Zfyve28, Cox17, Cxcr2, Aicda, Cask, Gpr171, Rgs18, Tex38, S100a9,
Cep76, F5, Cfap276, Rcbtb1, Nhlh2, Tmem132a, Nnt, Trim7, Cimap1a, Clec2d, Crisp3, Cyp4v3, Cd209a, Actr5, Tomt, Slc13a4, Ccdc180, Tmem278, Prdx2, Dars2, TCL1B, Sart3, Tmem140, Cep250, Prnp,
Slc30a10, Clrn3, Lrrc8a, Retnlb, Slc25a22, Grid2ip, Gpa33, Ano10, Idh3a, Xrcc3, N4bp2, Bche, Oxct1, Ndufb2, Abca1, Selenbp1, Adcy10, Kctd5, ZNF345, Lsm4, Smarcad1, Eef1e1, Septin10, KHDC3L, Aif1,
Scn3a, Pde9a, Ptk6, Prrg4, Carm1, ZNF266, Tmem182, Slc16a4, Ehf, Dad1, Pinx1, Lmtk3, Tceal6, Wdr11, Zfp30, Dmkn, Stx18, Usp40, Chrna9, Rnf128, Sirt6, Dpyd, Zcchc4, Rlig1, Zkscan7,
OR5P3, Pcdha10, Tcaf2, Lhx4, Zbtb38, Tmc6, Srl, Nanos3, Sptlc3, Tln2, Spag4, Srsf3, Sesn1, Rdm1, Bbs5, Tmem131l, Cdh23, Rftn2, Rexo4, Pomgnt2, Or6k6, Cbr1, Gramd1a, OR5P2, Cand2,
Csrp1, Tfap2d, Dsg1a, Trmt1l, Klk15, Oaz2, Fam169a, Ddr1, H2ac4, Arhgef26, Tmppe, Chchd6, Pxmp2, Rcc1, Fyn, ZNF34, Slc24a5, Dnttip2, LILRB5, OR2AJ1, Pdia3, Fastkd5, Obp2b, Smim35, Pcdha5,
Cfh, Gpr162, Polr3e, Mmp13, Limk1, Zdhhc9, Psme2, Ascc1, DEFB110, Eif3j1, Ces1g, Trim38, Antxr1, Gulp1, Pbx3, Irak4, Rb1cc1, H2ac21, Dpf2, Kpna2, Mllt10, Rnase10, Ca5b, Cdc42ep1, Pik3cg,
Defa6, Aste1, Zfp511, C1QTNF9B, Prkag3, Ctso, Nr0b1, Vsig1, Apol7a, Polr1d, Atp8a2, Cd80, Cd37, DEFB113, L3mbtl2, Rplp1, Wars2, Abcc5, Fam170a, Ccdc106, Chrna2, Deaf1, Gdf2, Ift74, Msln,
Rnase9, Ctnna2, Oscar, RHCE, Bin3, Slc33a1, Atp6v0d1, Saxo1, Spink14, Tmx1, Gphb5, Sult2a1, Med26, Arfip1, Ccdc70, Chka, Pmepa1, Pecr, Pax1, Tnpo1, Pla2g2a, Cdk10, Cftr, Pdcl, Cfhr1,
Ccdc89, Calcoco1, Ccdc81, Sdhc, Itgbl1, Cxcl3, Tmem178, Clec4f, Ppm1a, Mrps5, Mmut, Nefl, Cotl1, Klhl4, Ppef1, Champ1, Rnf138, Smarcd2, Serinc1, Ccnb3, Or3a1, SMIM10L2B, Tsbp1, Scgb3a1, Cldn2,
Cd200r1, Ephx1, Atg3, Tmem220, Igfbp2, Atxn2, Heatr9, Tmem39a, Sfta2, Adgra3, Smco2, Nlrp4e, Kdm2b, Cdc5l, Trpm7, Mapt, Slc16a8, Cd79a, SPINK9, CCL21, Mrps2, B3gnt7, Pex19, Mfap5, Acoxl,
Vwf, Svs3a, Copa, Rassf10, Adhfe1, Il22ra2, Ccdc158, Rpl29, Mycbp2, OR8G3, Or52a5, Lgals3, Wnt9b, Otor, Gmps, Ppp1r14d, Mrps34, Srbd1, Cryba1, Dbn1, Zbtb11, Mbd3l1, Txnrd3, Or9i1, Tlr1,
Tspan32, Oprl1, Tmem233, Or52n2, Manea, Amigo1, Eml1, Rhobtb1, Baat, Tmem92, Fbln2, Tox, Xpc, Ppp2r2d, Tspan12, Fam171b, Wdr73, Aprt, Erich3, Recql5, Fnbp1l, Suclg2, Vwa5b2, Katnal1, Erfe,
Pgap1, Uba2, Abracl, Olfm1, Eea1, Cckbr, Dalrd3, Itch, Ubr3, Stmnd1, Btnl4, Taf9, Lipm, Osgep, Naxd, OR5W2, Cdh17, Mrpl1, DEFB132, OR5H15, Scube3, Gcm2, Cul4b, OR1A2, Adam18,
Ubap2l, MBD3L5, Btnl2, Ndfip2, Atp5f1a, OR4C46, Ssb, Pappa, Pla2g4e, Elovl3, Asap3, Echdc2, Or5a1, Or6c76, Tff2, CES2, Mthfd2, Rpgrip1, Gramd4, Hap1, Apex1, Prg2, Cav1, Arsj, Map7d2, Zbtb26,
Ap3m2, Glt8d1, Fam222a, Ing4, Rapsn, Gstm1, Ccn4, Idi2, SLC60A2, Actmap, Adck5, Scd1, Nlrp10, Zzz3, Klk1, Myh1, Ssr2, Spag6, Ccrl2, Mapk1ip1l, Ddx60, MS4A6A, Pin4, Fuz, Grik5,
Ankrd23, Cpsf4l, Or8d2, Nprl3, Sephs1, Klrb1, Aoc1, Atxn7l2, H2ab2, Ccdc200, Arln, Agr3, Cfap54, Cd207, Upk3b, Eci2, Tmem154, Ndufs3, Tex26, Cd59a, Pierce2, Blmh, VN1R4, Rasal1, Telo2,
Prl, SERPINA3, Yju2, Hyal4, Bmp3, Insl6, Ficd, HLA-DRA, Wdr62, Noxred1, Ido2, Gprc6a, Strada, Dcx, Vax1, Tspan11, Dusp12, Nubp2, Prr5l, Plxnb3, Bmpr1b, Gpr101, Cdon, Pnldc1, Tigd3,
Ndufa9, Mybl1, Pou3f3, Rrh, Acads, Crybb2, Phldb2, CYP4F8, Lmnb2, Or10s1, Nutf2, SPDYE21, Pgm2l1, Pemt, Phf20, Ugt1a7c, Fer1l5, Fpr2, Oit3, Zswim3, Klk6, Tmem248, Fcamr, CYP2A7, Ppil2,
Nfu1, Slpi, Sebox, Zc3h6, Tsnaxip1, Creb3l3, Sirpb1a, Cfap126, Vps72, Zfp24, Cryzl1, Lrrc55, Strc, SFTPA2, PPP1R2B, Anapc5, Cela3a, Snd1, Tal1, Gucy2d, Nat8, Trappc1, Tma16, ZNF282, Fam114a1,
Tspan15, Pcdha4, Iho1, Prdm14, Ifnk, Rpl28, Pcdhga9, Ubxn1, Ccdc14, Bcat2, Fam181a, Ankrd55, Flywch2, Ap1m1, Dstn, TRIM22, Or4f17, Irag1, Casq2, Olfm3, Epsti1, Gnai1, Hectd3, Ina, Sytl2,
Rxfp2, Aph1a, Arhgef38, Snapc3, PWWP4, Asb4, Rab5a, Ipcef1, N4bp2l1, Tuba1a, Pde7a, Abhd12b, Tradd, Hycc1, Or1d2, Odf2, Dnmt1, Lcn12, Mug2, Il13ra1, Rsrp1, CDY2A, Itgav, Slc35a3, Rnaseh2c,
GUCA1ANB-GUCA1A, Clec1a, MAGEC3, Or11h7, Alkbh5, Pcdhga8, Hax1, Sarnp, Prrg1, Lime1, Thnsl2, Pik3c2b, Spam1, Pcdhgb7, Nfkbiz, Draxin, Herc4, Vnn1, Pierce1, Intu, SLCO1B1, Glipr1l2, Cspg5, Igdcc4, OR4C45,
Kcnk10, Klhl36, Pdzrn4, Phf21b, Postn, Gbp6, Edaradd, Mcm10, Nup54, Rbpj, KRTAP4-3, Fam50b, Ola1, Antxr2, Vta1, Hnf4g, Rcan1, Rnf103, Tfeb, Lgalsl, Pax2, Or6b1, Paox, Coq8b, Clrn1,
Pglyrp2, Reps2, Tmem207, Gpr26, Srpk2, Upp1, Trip12, Pabpn1, Mageb6-ps, Ddx49, Nudt2, Or5b12, MIURF, Nrep, TAS2R13, Slc15a5, Plch1, Tsr3, Pus7l, Cpsf4, Il22, Or2w3, Srp19, Slitrk1, Psmd14,
PRAMEF7, Erbin, Tbc1d22b, Or2ag2, Ids, Cd300lf, Dmd, Afap1, Foxn1, Mcoln2, Prpf38a, Pgpep1l, Ifi211, Fabp12, Slc5a7, Arpc2, Magohb, Shf, Lysmd1, Morc1, St3gal6, Bpnt1, HBA2, Ca3, Abcc2,
Tnfaip1, Lcat, Irx5, Spock3, Ubd, St6gal2, Ripk2, Ptpra, Spag11a, Rbmx, Dact3, Tas2r146-ps1, Omd, Ear3, Krtap5-2, Pcdhb6, Cyp7a1, Ocel1, Apobec1, Flrt2, Trabd, Tapbp, Ska3, Nmbr, Arl14ep,
SUPT20HL2, Col6a3, Atg2a, ZNF566, Tial1, Gimap1, Tigd2, Card6, Arl10, Riox2, Fem1c, Med4, Ipo7, Creb3l2, Tbc1d32, Kel, Alpk3, Gbp2, Pde4c, Ttc5, Neurl3, Ccdc38, L1td1, Or10x1, Kcnh7,
Pex26, Kdm6b, Haao, Mettl1, Mef2c, Banf2, Gimap5, Rsph14, Rora, Or2w1, Mt3, Blvra, Dstyk, Cbx2, Rusc1, Ascc3, C1d, Tex47, Itgb5, Agtr2, Fam151b, Rai2, Sike1, Zbtb12, Dach1,
Or6c6, Trim15, Fgd1, Myo1a, Hspb1, Cfap99, Tex13d, Akap14, Trim13, Ube2i, Yipf7, Dhrs7, Rnf26, Rpl27, Or2c1, Ssu2, Tceal8, Or10a2, Fubp1, Aph1b, Bcas2, Scart1, Miga2, Cox7b2, Agps,
Pikfyve, Tgm3, Kash5, Fgf9, Gnat2, CYP2J2, Ccdc117, Nemf, Dscam, Homer1, Mymk, Naaladl1, Rragb, Atg14, Zfp827, Polr1a, Tenm2, Psmb3, Csta1, Fyb1, Or5an1, Kirrel3, Capza2, Slc51a, Prss21,
Myb, Slc7a8, Kcnj15, Rrp9, Or13a1, Ccnt1, Serpind1, ZNF892, Rhobtb2, Accs, Smco4, Srsf10, Cnot6l, Col27a1, Cplx1, Bub1b, Abi2, Lpp, Or5v1, Or6n2, Polr2k, Poln, OR5A2, Zdhhc13, Rmc1,
Prss56, Fndc7, Ttc16, Gli2, Ppp1r37, Amn1, Klhl26, ZNF429, Sfmbt2, Pfn4, Atp6v1g3, Nasp, Khdc4, Kctd17, Tpgs1, Vps50, Pmel, Knl1, Plekhs1, Ark2c, Tlr7, Cdk5, Robo4, Or52r1, Tmprss11a,
Cox6a2, Oprd1, Cnnm2, TAS2R40, Myom3, Mrgprx1, Ccdc97, Mapkap1, Fsd1l, Mterf2, Pcdhgb5, Thy1, Ramac, Mtfr1, Sema6d, Dnajb4, Myo18b, Epcip, Zyg11b, Vipas39, Ripor3, Or6c1, Glipr1l1, Cib3, Sostdc1,
Phka2, Tob2, Tada1, R3hcc1, Rnf17, Rnase6, Timm17b, Xiap, Tacr1, Cpa1, Ephx4, Mxd3, Pdzd9, Itgam, Tead1, Cd36, RIMBP3C, Or2v1, Lrig3, Foxa1, Cpq, Pir, Pabpc5, Gpr156, Fign,
Or52h1, Pdia6, Map2k2, Muc17, Rnf24, Zfp42, OR7G2, Arl5a, Ifngr1, Zscan18, Or52e5, Ovgp1, Pkd1l1, Ccdc60, SSX4B, Fcsk, Hoxc5, Bora, Zfp865, Dnaaf6, Taf1a, ZNF627, TAS2R14, Tmed7, Pif1,
Prkd3, Daam1, Cdh19, Heatr5b, Mpp3, Soat1, M6pr, ZNF724, Fkbp6, Dnm1l, Slc45a1, Parp6, OR10H2, Anapc16, OR10AG1, Dyrk3, Cdh26, FAM236B, SPATA31F1, Ido1, Lag3, Tmeff2, Dhx34, Cnot9, Cdc42,
Irf4, Ccni, Aanat, Serpinb9, Ncapg, Atp1a4, Ttc14, Il11ra1, Nfia, Snrpa, Klk5, Pcdha8, Acvr2b, Uxt, Bco2, Mogat2, Ly6g5b, Amdhd1, Smim10l1, E2f2, Slc13a1, Mrpl23, Dusp10, Mb, Sccpdh,
Taf10, Nup43, Ackr1, Gabpb1, Ttll8, Plekhn1, Pnrc1, Slc2a7, Ptp4a1, Mapre2, Nme7, Gbp4, Ddx19b, Dhx36, Pwp1, Slc18a2, Cdh4, DEFB105B, Erich5, Gimd1, Mis18bp1, Mterf1a, Pdcl2

Gene list: SOX11
